Organism: Mus musculus
Source: CellMarker 2.0
Tissue: Conjunctiva
Condition: normal

Marker genes (4):
- II17a: experiment (PMID 35361907)
- Cxcr6 (C-X-C motif chemokine receptor 6): experiment (PMID 35361907)
- Icos (inducible T cell co-stimulator): experiment (PMID 35361907)
- Trdc (T cell receptor delta, constant region): experiment (PMID 35361907)

Cell type: Gamma delta(γδ) T cell, Conjunctiva
Cell Ontology: CL:0000798
Papers: Single-cell transcriptional profiling of murine conjunctival immune cells reveals distinct populations expressing homeostatic and regulatory genes. Mucosal immunology 2022 (PMID 35361907)
